Organism: Mus musculus
Source: Gene Ontology annotations
Aspect: molecular function
Evidence codes: IBA biological aspect of ancestor; IEA electronic annotation; IMP mutant phenotype; ISO sequence orthology; ISS sequence or structural similarity

Genes annotated directly (1):
- Dld (dihydrolipoamide dehydrogenase): enables, IMP (part of tricarboxylic acid cycle) PMID:15356189; IMP (occurs in liver) PMID:9405644; IMP (part of pyruvate decarboxylation to acetyl-CoA) PMID:9405644; IMP PMID:9405644; 4 more

GO term: dihydrolipoyl dehydrogenase (NADH) activity
Catalysis of the reaction: N(6)-[(R)-dihydrolipoyl]-L-lysyl-[protein] + NAD+ = N(6)-[(R)-lipoyl]-L-lysyl-[protein] + NADH + H+.
Identifier: GO:0004148
Parent terms: is a oxidoreductase activity, acting on a sulfur group of donors, NAD(P) as acceptor
